Phenotype: Hypotonia
Organism: Homo sapiens
Source: Human Phenotype Ontology gene annotations (part 3 of 5)
Further genes annotated only to more specific terms: 449
Hypotonia is an abnormally low muscle tone (the amount of tension or resistance to movement in a muscle). Even when relaxed, muscles have a continuous and passive partial contraction which provides some resistance to passive stretching. Hypotonia thus manifests as diminished resistance to passive stretching. Hypotonia is not the same as muscle weakness, although the two conditions can co-exist.
Identifier: HP:0001252
Synonyms: Low muscle tone; Low or weak muscle tone; Muscle hypotonia; Muscular hypotonia
Parent terms: is a Abnormal muscle tone
Child terms with annotated genes: Facial hypotonia (57); Generalized hypotonia (700); Neonatal hypotonia (202); Severe muscular hypotonia (70); Axial hypotonia (364); Floppy infant (205); Appendicular hypotonia (27); Oral motor hypotonia (3); Frog-leg posture (3)

Genes with this phenotype in their diseases, continued:
- CNTN1: Compton-North congenital myopathy (OMIM:612540, 16/16)
- CUL4B (cullin 4B): intellectual developmental disorder, X-linked, syndromic, Cabezas type (OMIM:300354)
- SMPD4: neurodevelopmental disorder with microcephaly, arthrogryposis, and structural brain anomalies (OMIM:618622, 4/15)
- RRM2B: mitochondrial DNA depletion syndrome 8a (OMIM:612075); Kearns-Sayre syndrome (ORPHA:480, frequent)
- KDM1A: Palatal anomalies-widely spaced teeth-facial dysmorphism-developmental delay syndrome (ORPHA:477993, frequent)
- TNRC6B: global developmental delay with speech and behavioral abnormalities (OMIM:619243, 10/17)
- SOX2: anophthalmia/microphthalmia-esophageal atresia syndrome (OMIM:206900)
- TRMT5: combined oxidative phosphorylation defect type 26 (OMIM:616539, 1/2)
- PMM2 (phosphomannomutase 2): PMM2-congenital disorder of glycosylation (OMIM:212065, 19/23)
- RTL1: Kagami-Ogata syndrome due to paternal uniparental disomy of chromosome 14 (ORPHA:96334, occasional); Temple syndrome due to paternal 14q32.2 hypomethylation (ORPHA:254531, very frequent); Kagami-Ogata syndrome due to maternal 14q32.2 hypermethylation (ORPHA:254534, frequent); 3 more
- ANK3: intellectual developmental disorder, autosomal recessive 37 (OMIM:615493, 3/3); ANK3-related intellectual disability-sleep disturbance syndrome (ORPHA:356996, frequent)
- STAMBP: microcephaly-capillary malformation syndrome (OMIM:614261)
- KIF21A: Congenital fibrosis of extraocular muscles (ORPHA:45358, occasional)
- RAB11B: neurodevelopmental disorder with ataxic gait, absent speech, and decreased cortical white matter (OMIM:617807, 4/5)
- TPK1: childhood encephalopathy due to thiamine pyrophosphokinase deficiency (OMIM:614458, 1/5)
- KMT2A: Wiedemann-Steiner syndrome (ORPHA:319182, frequent); Wiedemann-Steiner syndrome (OMIM:605130, 2/5)
- CRELD1: Jeffries-Lakhani neurodevelopmental syndrome (OMIM:620771, 17/17)
- COX11: mitochondrial complex IV deficiency, nuclear type 23 (OMIM:620275, 1/2)
- KIF26A: cortical dysplasia, complex, with other brain malformations 11 (OMIM:620156, 1/5)
- CHD7: CHARGE syndrome (ORPHA:138, frequent); Kallmann syndrome (ORPHA:478, occasional)
- ELP1: Riley-Day syndrome (OMIM:223900); Familial dysautonomia (ORPHA:1764, frequent)
- COQ2: coenzyme Q10 deficiency, primary, 1 (OMIM:607426, 1/1)
- CSGALNACT1: skeletal dysplasia, mild, with joint laxity and advanced bone age (OMIM:618870, 2/2)
- METTL27: Williams syndrome (ORPHA:904, frequent)
- KMT2B: intellectual developmental disorder, autosomal dominant 68 (OMIM:619934, 2/9)
- OPLAH: 5-oxoprolinase deficiency (ORPHA:33572, occasional)
- ATP2B3: X-linked progressive cerebellar ataxia (OMIM:302500, 1/2)
- IRF2BPL: neurodevelopmental disorder with regression, abnormal movements, loss of speech, and seizures (OMIM:618088)
- AGR2: respiratory infections, recurrent, and failure to thrive with or without diarrhea (OMIM:620233, 1/13)
- SCAF4: Fliedner-Zweier syndrome (OMIM:620511, 4/7)
- GTF2IRD2: Williams syndrome (ORPHA:904, frequent)
- AHDC1: AHDC1-related intellectual disability-obstructive sleep apnea-mild dysmorphism syndrome (ORPHA:412069, very frequent); AHDC1-related intellectual disability - obstructive sleep apnea - mild dysmorphism syndrome (OMIM:615829, 1/1)
- MED27: neurodevelopmental disorder with spasticity, cataracts, and cerebellar hypoplasia (OMIM:619286, 14/15)
- PEX14: Infantile Refsum disease (ORPHA:772, frequent); Neonatal adrenoleukodystrophy (ORPHA:44, very frequent); peroxisome biogenesis disorder 13A (Zellweger) (OMIM:614887, 1/1)
- MADD (MAP kinase activating death domain): deeah syndrome (OMIM:619004, 14/14)
- OTUD7A: neurodevelopmental disorder with hypotonia and seizures (OMIM:620790, 2/2)
- SURF1 (SURF1 cytochrome c oxidase assembly factor): mitochondrial complex IV deficiency, nuclear type 1 (OMIM:220110, 2/2)
- NAA80: auroneurodental syndrome (OMIM:620830, 2/2)
- NDUFB3: mitochondrial complex I deficiency, nuclear type 25 (OMIM:618246, 1/1); Isolated complex I deficiency (ORPHA:2609, very frequent)
- CEP290: Leber congenital amaurosis (ORPHA:65, frequent); Joubert syndrome with oculorenal defect (ORPHA:2318, very frequent); Joubert syndrome 5 (OMIM:610188, 9/9)
- LZTR1: Noonan syndrome (ORPHA:648, frequent)
- XPO1: 2p15p16.1 microdeletion syndrome (ORPHA:261349, frequent)
- SLC9A6 (solute carrier family 9 member A6): Christianson syndrome (OMIM:300243)
- ARL3: Isolated Joubert syndrome (ORPHA:475, very frequent)
- SHQ1: neurodevelopmental disorder with dystonia and seizures (OMIM:619922, 2/2)
- HCN1: Genetic epilepsy with febrile seizure plus (ORPHA:36387, occasional)
- YARS2: Mitochondrial myopathy and sideroblastic anemia (ORPHA:2598, very frequent); myopathy, lactic acidosis, and sideroblastic anemia 2 (OMIM:613561, 1/3)
- INPP4A: neurodevelopmental disorder with growth impairment, quadriparesis, and poor or absent speech (OMIM:621354, 2/17)
- NAXE: NAD(P)HX epimerase deficiency (ORPHA:555407, frequent); encephalopathy, progressive, early-onset, with brain edema and/or leukoencephalopathy, 1 (OMIM:617186, 7/12)
- RNU2-2: developmental and epileptic encephalopathy 119 (OMIM:621304, 15/19)
- EDN3: Congenital central hypoventilation syndrome (ORPHA:661, occasional)
- PCYT1A: Leber congenital amaurosis (ORPHA:65, frequent)
- EIF5A: Faundes-Banka syndrome (OMIM:619376, 1/7)
- BCL11B: immunodeficiency 49 (OMIM:617237, 1/1); intellectual developmental disorder with speech delay, dysmorphic facies, and t-cell abnormalities (OMIM:618092, 4/12)
- PGM1 (phosphoglucomutase 1): PGM1-congenital disorder of glycosylation (OMIM:614921, 3/11)
- WDR83OS: neurodevelopmental disorder with variable familial hypercholanemia (OMIM:621016, 11/11)
- POLRMT: combined oxidative phosphorylation deficiency 55 (OMIM:619743, 4/8)
- FOXE1: Athyreosis (ORPHA:95713, very frequent)
- COG5: COG5-congenital disorder of glycosylation (OMIM:613612, 7/7)
- PRDX1: methylmalonic aciduria and homocystinuria type cblC (OMIM:277400)
- SCN1B: Genetic epilepsy with febrile seizure plus (ORPHA:36387, occasional)
- HACD1: congenital myopathy 11 (OMIM:619967, 8/8); Congenital fiber-type disproportion myopathy (ORPHA:2020, very frequent)
- ALPK3: cardiomyopathy, familial hypertrophic 27 (OMIM:618052, 3/12)
- EPB41L1: intellectual disability, autosomal dominant 11 (OMIM:614257, 5/11)
- ERCC4: Cockayne syndrome type 1 (ORPHA:90321, occasional)
- ATPAF2: Isolated ATP synthase deficiency (ORPHA:254913, frequent)
- DIS3L2: Perlman syndrome (ORPHA:2849, very frequent)
- MICOS13: combined oxidative phosphorylation deficiency 37 (OMIM:618329, 1/1)
- LRPPRC: congenital lactic acidosis, Saguenay-Lac-Saint-Jean type (OMIM:220111, 5/10); Congenital lactic acidosis, Saguenay-Lac-Saint-Jean type (ORPHA:70472, very frequent)
- EIF3F: intellectual developmental disorder, autosomal recessive 67 (OMIM:618295, 10/21)
- RNU5B-1: neurodevelopmental disorder with seizures and joint laxity (OMIM:621302, 10/12)
- FBLN5: Autosomal dominant cutis laxa (ORPHA:90348, occasional); cutis laxa, autosomal recessive, type 1A (OMIM:219100, 1/2)
- KDM6B: neurodevelopmental disorder with coarse facies and mild distal skeletal abnormalities (OMIM:618505, 8/11)
- TUBB2B: Tubulinopathy-associated dysgyria (ORPHA:467166, occasional); Congenital fibrosis of extraocular muscles (ORPHA:45358, occasional); Dysequilibrium syndrome (ORPHA:1766, very frequent)
- HADH: 3-hydroxyacyl-CoA dehydrogenase deficiency (OMIM:231530); hyperinsulinemic hypoglycemia, familial, 4 (OMIM:609975, 1/2)
- SLC34A1: hypercalcemia, infantile, 2 (OMIM:616963, 4/15)
- NDST1: intellectual developmental disorder, autosomal recessive 46 (OMIM:616116, 5/8)
- ALDH18A1: Autosomal dominant cutis laxa (ORPHA:90348, occasional); Autosomal dominant spastic paraplegia type 9B (ORPHA:447757, occasional); ALDH18A1-related de Barsy syndrome (OMIM:219150, 6/6); 1 more
- FRA16E: chromosome 16p12.1 deletion syndrome (OMIM:136570, 10/21)
- STAG1: STAG1-related intellectual disability-facial dysmorphism-gastroesophageal reflux syndrome (ORPHA:502434, occasional)
- ALDH7A1: pyridoxine-dependent epilepsy caused by ALDH7A1 mutant (OMIM:266100, 3/5)
- TNXB: Classical-like Ehlers-Danlos syndrome type 1 (ORPHA:230839, frequent)
- YME1L1 (YME1 like 1 ATPase): optic atrophy 11 (OMIM:617302, 1/4)
- MAG: hereditary spastic paraplegia 75 (OMIM:616680, 3/3)
- RAB3GAP1 (RAB3 GTPase activating protein catalytic subunit 1): Warburg micro syndrome 1 (OMIM:600118, 1/7); Micro syndrome (ORPHA:2510, very frequent)
- ZBTB11: intellectual developmental disorder, autosomal recessive 69 (OMIM:618383, 1/4)
- SATB2: SATB2-associated syndrome due to a chromosomal rearrangement (ORPHA:251028, frequent); 2q32q33 deletion syndrome (ORPHA:251019, frequent); chromosome 2q32-q33 deletion syndrome (OMIM:612313, 1/1)
- GFAP: Alexander disease type I (ORPHA:363717, very rare)
- PRUNE1: neurodevelopmental disorder with microcephaly, hypotonia, and variable brain anomalies (OMIM:617481, 15/15)
- MECP2: Atypical Rett syndrome (ORPHA:3095, frequent); intellectual developmental disorder, X-linked, syndromic, Lubs type (OMIM:300260, 1/1)
- INTS11: neurodevelopmental disorder with motor and language delay, ocular defects, and brain abnormalities (OMIM:620428, 10/10)
- PGAP1: intellectual disability, autosomal recessive 42 (OMIM:615802, 2/3)
- SLC2A1: encephalopathy due to GLUT1 deficiency (OMIM:606777, 1/1); Epilepsy with myoclonic-atonic seizures (ORPHA:1942, very rare); Alternating hemiplegia of childhood (ORPHA:2131, occasional)
- SKOR2: Valence-Farazi cerebellar ataxia syndrome (OMIM:621386, 3/3)
- PTCH1: Monosomy 9q22.3 syndrome (ORPHA:77301, very frequent)
- RAF1: Noonan syndrome (ORPHA:648, frequent)
- OPA1: mitochondrial DNA depletion syndrome 14 (OMIM:621481, 2/2)
- CEP41: Joubert syndrome with ocular anomaly (ORPHA:220493, very frequent); Isolated Joubert syndrome (ORPHA:475, very frequent); Joubert syndrome 15 (OMIM:614464, 4/4)
- RPE65: Leber congenital amaurosis (ORPHA:65, frequent)
- POMT1: Muscle-eye-brain disease (ORPHA:588, frequent); muscular dystrophy-dystroglycanopathy (congenital with brain and eye anomalies), type A1 (OMIM:236670); Walker-Warburg syndrome (ORPHA:899, very frequent)
- MT-ND2: Isolated complex I deficiency (ORPHA:2609, very frequent)
- NDUFA1: mitochondrial complex I deficiency, nuclear type 12 (OMIM:301020, 1/3); Isolated complex I deficiency (ORPHA:2609, very frequent)
- GPX4 (glutathione peroxidase 4): spondylometaphyseal dysplasia, Sedaghatian type (OMIM:250220)
- TBCD: early-onset progressive diffuse brain atrophy-microcephaly-muscle weakness-optic atrophy syndrome (OMIM:617193, 6/8)
- PHACTR1: developmental and epileptic encephalopathy, 70 (OMIM:618298, 1/2)
- ATP1A3 (ATPase Na+/K+ transporting subunit alpha 3): cerebellar ataxia-areflexia-pes cavus-optic atrophy-sensorineural hearing loss syndrome (OMIM:601338, 1/1); Alternating hemiplegia of childhood (ORPHA:2131, occasional)
- CACNA1C: Timothy syndrome (OMIM:601005, 7/17); neurodevelopmental disorder with hypotonia, language delay, and skeletal defects with or without seizures (OMIM:620029, 15/22)
- IFT56 (intraflagellar transport 56): biliary, renal, neurologic, and skeletal syndrome (OMIM:619534, 1/1)
- SLC6A8: creatine transporter deficiency (OMIM:300352, 1/3); X-linked creatine transporter deficiency (ORPHA:52503, frequent)
- KPTN: macrocephaly-developmental delay syndrome (OMIM:615637, 6/9); Macrocephaly-developmental delay syndrome (ORPHA:397612, occasional)
- CHD3: Snijders Blok-Campeau syndrome (OMIM:618205, 21/28)
- TOE1: Pontocerebellar hypoplasia type 7 (ORPHA:284339, frequent); pontocerebellar hypoplasia type 7 (OMIM:614969, 8/11)
- COMT: 22q11.2 deletion syndrome (ORPHA:567, very frequent)
- TUBB4A: leukodystrophy, hypomyelinating, 6 (OMIM:612438, 2/11)
- NDUFAF4: Isolated complex I deficiency (ORPHA:2609, very frequent)
- PLXND1: Moebius syndrome (ORPHA:570, frequent)
- SPTAN1: developmental and epileptic encephalopathy, 5 (OMIM:613477); neuronopathy, distal hereditary motor, autosomal dominant 11 (OMIM:620528, 1/1); DEVELOPMENTAL DELAY WITH OR WITHOUT EPILEPSY (OMIM:620540, 3/21)
- EIF4H (eukaryotic translation initiation factor 4H): Williams syndrome (ORPHA:904, frequent)
- ALAD: porphyria due to ALA dehydratase deficiency (OMIM:612740, 1/1)
- ATN1: congenital hypotonia, epilepsy, developmental delay, and digital anomalies (OMIM:618494, 8/8)
- SEMA3E (semaphorin 3E): CHARGE syndrome (ORPHA:138, frequent)
- NKX2-1: brain-lung-thyroid syndrome (OMIM:610978, 1/1); Athyreosis (ORPHA:95713, very frequent)
- ACADM: Medium chain acyl-CoA dehydrogenase deficiency (ORPHA:42, frequent); medium chain acyl-CoA dehydrogenase deficiency (OMIM:201450)
- KIF22: spondyloepimetaphyseal dysplasia with multiple dislocations (OMIM:603546)
- CTNNA2: cortical dysplasia, complex, with other brain malformations 9 (OMIM:618174, 6/7)
- VMA12: TMEM199-CDG (OMIM:616829, 1/7)
- FKTN: muscular dystrophy-dystroglycanopathy (congenital with brain and eye anomalies), type A, 4 (OMIM:253800); Congenital muscular dystrophy, Fukuyama type (ORPHA:272, very frequent); autosomal recessive limb-girdle muscular dystrophy type 2M (OMIM:611588, 3/3); 4 more
- ADK: adenosine kinase deficiency (OMIM:614300, 2/2)
- UBE3B: oculocerebrofacial syndrome, Kaufman type (OMIM:244450)
- AFG2A (AAA ATPase AFG2A): microcephaly-intellectual disability-sensorineural hearing loss-epilepsy-abnormal muscle tone syndrome (OMIM:616577, 12/14)
- CTBP1 (C-terminal binding protein 1): Wolf-Hirschhorn syndrome (ORPHA:280, very frequent); hypotonia, ataxia, developmental delay, and tooth enamel defect syndrome (OMIM:617915, 4/4)
- TTI1: neurodevelopmental disorder with microcephaly and movement abnormalities (OMIM:620445, 5/11)
- FGF17: Kallmann syndrome (ORPHA:478, occasional)
- PEX1: Infantile Refsum disease (ORPHA:772, frequent); Neonatal adrenoleukodystrophy (ORPHA:44, very frequent); peroxisome biogenesis disorder 1A (Zellweger) (OMIM:214100, 2/2)
- FARSB: Rajab interstitial lung disease with brain calcifications 1 (OMIM:613658, 5/5)
- ACO2: infantile cerebellar-retinal degeneration (OMIM:614559, 7/8)
- POLG: Alpers-Huttenlocher syndrome (ORPHA:726, frequent); mitochondrial DNA depletion syndrome 4a (OMIM:203700); mitochondrial DNA depletion syndrome 4b (OMIM:613662)
- ERCC2: COFS syndrome (ORPHA:1466, very frequent)
- WDR26: Intellectual disability-seizures-abnormal gait-facial dysmorphism syndrome (ORPHA:513456, frequent); Skraban-Deardorff syndrome (OMIM:617616, 9/12)
- IBA57 (iron-sulfur cluster assembly factor IBA57): Multiple mitochondrial dysfunctions syndrome type 3 (ORPHA:363424, very frequent); multiple mitochondrial dysfunctions syndrome 3 (OMIM:615330, 2/2)
- ST3GAL3: developmental and epileptic encephalopathy, 15 (OMIM:615006, 1/1)
- BMPER: diaphanospondylodysostosis (OMIM:608022)
- YWHAE: 17p13.3 microduplication syndrome (ORPHA:217385, very frequent)
- WSB2: Luo-Agrawal neurodevelopmental syndrome (OMIM:621552, 3/3)
- PMPCA: autosomal recessive spinocerebellar ataxia 2 (OMIM:213200); Autosomal recessive cerebelloparenchymal disorder type 3 (ORPHA:1170, frequent)
- TNFRSF11B: juvenile Paget disease (OMIM:239000, 1/1)
- MMUT: Vitamin B12-unresponsive methylmalonic acidemia type mut0 (ORPHA:289916, frequent); methylmalonic aciduria due to methylmalonyl-CoA mutase deficiency (OMIM:251000, 1/10); Vitamin B12-unresponsive methylmalonic acidemia type mut- (ORPHA:79312, frequent)
- LHX3: Hypothyroidism due to deficient transcription factors involved in pituitary development or function (ORPHA:226307, occasional)
- TACR3: Kallmann syndrome (ORPHA:478, occasional)
- PEX7: Adult Refsum disease (ORPHA:773, frequent)
- HS6ST1: Kallmann syndrome (ORPHA:478, occasional)
- HCFC1: methylmalonic acidemia with homocystinuria, type cblX (OMIM:309541, 3/14)
- MT-TN: mitochondrial complex IV deficiency, nuclear type 1 (OMIM:220110, 2/2)
- ABCB7: X-linked sideroblastic anemia and spinocerebellar ataxia (ORPHA:2802, occasional); X-linked sideroblastic anemia with ataxia (OMIM:301310, 3/3)
- ACAD9: acyl-CoA dehydrogenase 9 deficiency (OMIM:611126)
- GDNF: Congenital central hypoventilation syndrome (ORPHA:661, occasional)
- GJA8: chromosome 1q21.1 deletion syndrome (OMIM:612474, 5/21)
- AGO2: Lessel-Kreienkamp syndrome (OMIM:619149, 12/21)
- CPLANE1 (ciliogenesis and planar polarity effector complex subunit 1): Orofaciodigital syndrome type 6 (ORPHA:2754, frequent); orofaciodigital syndrome type 6 (OMIM:277170); Isolated Joubert syndrome (ORPHA:475, very frequent)
- PNPLA6: Cerebellar ataxia-hypogonadism syndrome (ORPHA:1173, frequent)
- AP4S1: Severe intellectual disability and progressive spastic paraplegia (ORPHA:280763, very frequent); hereditary spastic paraplegia 52 (OMIM:614067, 3/3)
- ACADS: short chain acyl-CoA dehydrogenase deficiency (OMIM:201470, 8/10)
- AP1S2: syndromic X-linked intellectual disability 5 (OMIM:304340, 15/15); Fried syndrome (ORPHA:85335, very frequent)
- MRAS: Noonan syndrome (ORPHA:648, frequent); Noonan syndrome 11 (OMIM:618499, 1/2)
- ZBTB7A: macrocephaly, neurodevelopmental delay, lymphoid hyperplasia, and persistent fetal hemoglobin (OMIM:619769, 1/1)
- OXR1 (oxidation resistance 1): isolated cerebellar hypoplasia/agenesis (OMIM:213000, 4/5)
- TUBB2A: complex cortical dysplasia with other brain malformations 5 (OMIM:615763, 1/2)
- PEX6: Infantile Refsum disease (ORPHA:772, frequent); Neonatal adrenoleukodystrophy (ORPHA:44, very frequent)
- KDELR2: osteogenesis imperfecta, type 21 (OMIM:619131, 2/6)
- ZNF407: short stature, impaired intellectual development, microcephaly, hypotonia, and ocular anomalies (OMIM:619557, 2/2)
- FAT4: van Maldergem syndrome 2 (OMIM:615546, 2/2)
- GABRA1 (gamma-aminobutyric acid type A receptor subunit alpha1): developmental and epileptic encephalopathy, 19 (OMIM:615744, 1/1)
- EBP: MEND syndrome (OMIM:300960, 1/1)
- QDPR: dihydropteridine reductase deficiency (OMIM:261630)
- UGGT1: Congenital disorder of glycosylation, type IICC (OMIM:621381, 4/10)
- CASP2 (caspase 2): intellectual developmental disorder, autosomal recessive 80, with variant lissencephaly (OMIM:620653, 2/3)
- NFS1: combined oxidative phosphorylation deficiency 52 (OMIM:619386, 6/6)
- NKX6-2: spastic ataxia 8, autosomal recessive, with hypomyelinating leukodystrophy (OMIM:617560, 10/10)
- TMEM70 (transmembrane protein 70): TMEM70-related mitochondrial encephalo-cardio-myopathy (ORPHA:1194, very frequent); mitochondrial complex V (ATP synthase) deficiency, nuclear type 2 (OMIM:614052, 19/25)
- WBP4: NEURODEVELOPMENTAL DISORDER WITH HYPOTONIA, FEEDING DIFFICULTIES, FACIAL DYSMORPHISM, AND BRAIN ABNORMALITIES (OMIM:620852, 9/9)
- TBX4 (T-box transcription factor 4): 17q23.1q23.2 microdeletion syndrome (ORPHA:261279, occasional)
- NOP56: spinocerebellar ataxia type 36 (OMIM:614153, 4/14)
- DNM1 (dynamin 1): developmental and epileptic encephalopathy, 31A (OMIM:616346, 5/5); developmental and epileptic encephalopathy, 31B (OMIM:620352, 1/1)
- ATP6V1A: autosomal recessive cutis laxa type 2D (OMIM:617403, 3/3); developmental and epileptic encephalopathy 93 (OMIM:618012, 2/4)
- MBTPS2: Ichthyosis follicularis-alopecia-photophobia syndrome (ORPHA:2273, occasional)
- PREPL: Hypotonia-cystinuria syndrome (ORPHA:163690, very frequent); 2p21 microdeletion syndrome (ORPHA:163693, very frequent); myasthenic syndrome, congenital, 22 (OMIM:616224, 1/1)
- AP2M1: Epilepsy with myoclonic-atonic seizures (ORPHA:1942, very rare)
- ETFB: multiple acyl-CoA dehydrogenase deficiency (OMIM:231680)
- SLC46A1: hereditary folate malabsorption (OMIM:229050)
- SPEN (spen family transcriptional repressor): 1p36 deletion syndrome (ORPHA:1606, very frequent); Radio-Tartaglia syndrome (OMIM:619312, 22/30)
- PRDM13: cerebellar dysfunction, impaired intellectual development, and hypogonadotropic hypogonadism (OMIM:619761, 1/3)
- PUS1: myopathy, lactic acidosis, and sideroblastic anemia 1 (OMIM:600462, 1/2); Mitochondrial myopathy and sideroblastic anemia (ORPHA:2598, very frequent)
- RUSC2: intellectual developmental disorder, autosomal recessive 61 (OMIM:617773, 3/3)
- FZR1: developmental and epileptic encephalopathy 109 (OMIM:620145, 1/3)
- LRRC7: autosomal dominant intellectual developmental disorder 77 (OMIM:621415, 5/18)
- VPS37D (VPS37D subunit of ESCRT-I): Williams syndrome (ORPHA:904, frequent)
- SPRED2: Noonan syndrome (ORPHA:648, frequent); Noonan syndrome 14 (OMIM:619745, 3/4)
- PHKG2: glycogen storage disease IXc (OMIM:613027, 2/3); Glycogen storage disease due to liver phosphorylase kinase deficiency (ORPHA:264580, very rare)
- DOCK7: Early-onset epileptic encephalopathy-cortical blindness-intellectual disability-facial dysmorphism syndrome (ORPHA:411986, occasional); developmental and epileptic encephalopathy, 23 (OMIM:615859, 1/3)
- NDUFAF3: Isolated complex I deficiency (ORPHA:2609, very frequent)
- EPCAM: Lynch syndrome (ORPHA:144, frequent)
- TRAPPC6B: neurodevelopmental disorder with microcephaly, epilepsy, and brain atrophy (OMIM:617862, 6/6)
- SEL1L: progressive ataxia absent speech neurodevelopmental disorder with poor growth and dysmorphic facies (OMIM:621067, 1/2)
- KDM5A: El Hayek-Chahrour neurodevelopmental disorder (OMIM:620820, 6/9)
- KCNK4: facial dysmorphism, hypertrichosis, epilepsy, intellectual/developmental delay, and gingival overgrowth syndrome (OMIM:618381, 2/3)
- CHAMP1: neurodevelopmental disorder with hypotonia, impaired language, and dysmorphic features (OMIM:616579, 5/5)
- ATP7A: Menkes disease (ORPHA:565, very frequent); Occipital horn syndrome (ORPHA:198, frequent); Menkes disease (OMIM:309400, 1/1)
- ACBD6: neurodevelopmental disorder with progressive movement abnormalities (OMIM:620785, 2/45)
- CHD1 (chromodomain helicase DNA binding protein 1): Pilarowski-Bjornsson syndrome (OMIM:617682, 5/5)
- KIAA0753: Orofaciodigital syndrome type 6 (ORPHA:2754, frequent); Joubert syndrome 38 (OMIM:619476, 1/2); short-rib thoracic dysplasia 21 without polydactyly (OMIM:619479, 1/1); 1 more
- ARID1B: 6q25.2q25.3 microdeletion syndrome (ORPHA:251056, occasional); Coffin-Siris syndrome 1 (OMIM:135900, 7/9)
- USP9X: intellectual developmental disorder, X-linked 99 (OMIM:300919, 5/5)
- COA6: cardioencephalomyopathy, fatal infantile, due to cytochrome c oxidase deficiency 4 (OMIM:616501, 1/1)
- PIGT: multiple congenital anomalies-hypotonia-seizures syndrome 3 (OMIM:615398, 4/4); Intellectual disability-seizures-hypophosphatasia-ophthalmic-skeletal anomalies syndrome (ORPHA:369837, very frequent)
- ACAT2: acetyl-CoA acetyltransferase-2 deficiency (OMIM:614055)
- SPINK5: Netherton syndrome (OMIM:256500, 3/3)
- TRAPPC9: Intellectual disability-obesity-brain malformations-facial dysmorphism syndrome (ORPHA:352530, very frequent)
- TECPR2: hereditary spastic paraplegia 49 (OMIM:615031, 5/5)
- SMARCB1: intellectual disability, autosomal dominant 15 (OMIM:614608, 4/4)
- SLC35C1: leukocyte adhesion deficiency type II (OMIM:266265)
- FCSK: congenital disorder of glycosylation with defective fucosylation 2 (OMIM:618324, 2/2)
- GBA1: Gaucher disease type 2 (ORPHA:77260, frequent); Fetal Gaucher disease (ORPHA:85212, frequent)
- VARS2: combined oxidative phosphorylation defect type 20 (OMIM:615917, 1/1)
- FBXO11: intellectual developmental disorder with dysmorphic facies and behavioral abnormalities (OMIM:618089, 9/9)
- CPT1A: carnitine palmitoyl transferase 1A deficiency (OMIM:255120, 1/1); Carnitine palmitoyl transferase 1A deficiency (ORPHA:156, very frequent)
- MBD5: 2q23.1 microdeletion syndrome (ORPHA:228402, frequent)
- PDP1: pyruvate dehydrogenase phosphatase deficiency (OMIM:608782, 2/2)
- NDUFS4: mitochondrial complex I deficiency, nuclear type 1 (OMIM:252010, 3/3); Isolated complex I deficiency (ORPHA:2609, very frequent)
- GLDC: glycine encephalopathy 1 (OMIM:605899)
- NGLY1: congenital disorder of deglycosylation 1 (OMIM:615273, 13/13)
- B4GALT7 (beta-1,4-galactosyltransferase 7): Ehlers-Danlos syndrome, spondylodysplastic type, 1 (OMIM:130070); B4GALT7-related spondylodysplastic Ehlers-Danlos syndrome (ORPHA:75496, very frequent)
- SPRY4: Kallmann syndrome (ORPHA:478, occasional)
- PLP1: Pelizaeus-Merzbacher disease, connatal form (ORPHA:280210, frequent); Pelizaeus-Merzbacher disease, classic form (ORPHA:280219, frequent); Pelizaeus-Merzbacher disease in female carriers (ORPHA:280229, occasional); 1 more
- KIFBP: Goldberg-Shprintzen syndrome (OMIM:609460, 5/5); Goldberg-Shprintzen megacolon syndrome (ORPHA:66629, frequent)
- MOCS2: sulfite oxidase deficiency due to molybdenum cofactor deficiency type B1 (OMIM:252160, 1/1)
- NRAP: dilated cardiomopathy 2N (OMIM:621595, 1/1)
- HPD: Hawkinsinuria (ORPHA:2118, frequent)
- PHYH: Adult Refsum disease (ORPHA:773, frequent)
- BRCA2: Familial colorectal cancer Type X (ORPHA:440437, frequent)
- IPO8: VISS syndrome (OMIM:619472, 13/16)
- JARID2: developmental delay with variable intellectual disability and dysmorphic facies (OMIM:620098, 5/16)
- DNM2: fetal akinesia-cerebral and retinal hemorrhage syndrome (OMIM:615368, 3/3)
- KCNQ5: intellectual developmental disorder, autosomal dominant 46 (OMIM:617601, 4/4)
- COL2A1: spondyloepiphyseal dysplasia congenita (OMIM:183900)
- PIBF1: Joubert syndrome 33 (OMIM:617767, 1/6); Isolated Joubert syndrome (ORPHA:475, very frequent)
- NARS2: combined oxidative phosphorylation defect type 24 (OMIM:616239)
- MT-ND1: Isolated complex I deficiency (ORPHA:2609, very frequent)
- TAMM41: combined oxidative phosphorylation deficiency 56 (OMIM:620139, 3/3)
- FUCA1: Fucosidosis (ORPHA:349, frequent); fucosidosis (OMIM:230000, 1/1)
- RMRP: anauxetic dysplasia 1 (OMIM:607095, 1/2); Cartilage-hair hypoplasia (ORPHA:175, very frequent)
- SLC26A4: Thyroid hypoplasia (ORPHA:95720, very frequent); Athyreosis (ORPHA:95713, very frequent)
- HESX1: Hypothyroidism due to deficient transcription factors involved in pituitary development or function (ORPHA:226307, occasional); Kallmann syndrome (ORPHA:478, occasional)
- AFF3: KINSSHIP syndrome (OMIM:619297, 11/18)
- DGCR8: velocardiofacial syndrome (OMIM:192430, 29/38)
- SMARCA2: intellectual disability-sparse hair-brachydactyly syndrome (OMIM:601358, 1/3); blepharophimosis-impaired intellectual development syndrome (OMIM:619293, 9/12)
- LEMD3: 12q14 microdeletion syndrome (ORPHA:94063, occasional)
- JKAMP: neurodevelopmental disorder with seizures and impaired intellectual and language development (OMIM:621533, 10/11)
- NMNAT1: spondyloepiphyseal dysplasia, sensorineural hearing loss, impaired intellectual development, and leber congenital amaurosis (OMIM:619260, 1/3); Leber congenital amaurosis (ORPHA:65, frequent)
- VPS33B (VPS33B late endosome and lysosome associated): arthrogryposis, renal dysfunction, and cholestasis 1 (OMIM:208085); Arthrogryposis-renal dysfunction-cholestasis syndrome (ORPHA:2697, occasional)
- FAM149B1: Orofaciodigital syndrome type 6 (ORPHA:2754, frequent)
- DOCK11: autoinflammatory disease, multisystem, with immune dysregulation, X-linked (OMIM:301109, 1/1)
- EXOSC5 (exosome component 5): cerebellar ataxia, brain abnormalities, and cardiac conduction defects (OMIM:619576, 1/2)
- LETM1: Wolf-Hirschhorn syndrome (ORPHA:280, very frequent); neurodegeneration, childhood-onset, with multisystem involvement due to mitochondrial dysfunction (OMIM:620089, 11/18)
- ATAD3A: Harel-Yoon syndrome (OMIM:617183, 8/8); pontocerebellar hypoplasia, hypotonia, and respiratory insufficiency syndrome, neonatal lethal (OMIM:618810, 16/16)
- CLCNKB: Bartter disease type 4B (OMIM:613090); Bartter syndrome type 4 (ORPHA:89938, frequent)
- ACADVL: very long chain acyl-CoA dehydrogenase deficiency (OMIM:201475, 3/3)
- MPI: MPI-congenital disorder of glycosylation (OMIM:602579, 2/2)
- MANBA: beta-mannosidosis (OMIM:248510)
- LCA5: Leber congenital amaurosis (ORPHA:65, frequent)
- TTC5: neurodevelopmental disorder with cerebral atrophy and variable facial dysmorphism (OMIM:619244, 6/8)
- TBC1D20: Micro syndrome (ORPHA:2510, very frequent)
- ALPL: infantile hypophosphatasia (OMIM:241500)
- TRPM3: neurodevelopmental disorder with hypotonia, dysmorphic facies, and skeletal anomalies, with or without seizures (OMIM:620224, 7/8)
- PHOX2A: Congenital fibrosis of extraocular muscles (ORPHA:45358, occasional)
- PPP2CA: Houge-Janssens syndrome 3 (OMIM:618354, 11/16)
- KIF11: Microcephaly-chorioretinopathy-lymphedema syndrome (ORPHA:2526, frequent)
- RAPSN (receptor associated protein of the synapse): fetal akinesia deformation sequence 2 (OMIM:618388, 2/2); congenital myasthenic syndrome 11 (OMIM:616326)
- FRMD5: neurodevelopmental disorder with eye movement abnormalities and ataxia (OMIM:620094, 5/7)
- ZFX: intellectual developmental disorder, X-linked, syndromic 37 (OMIM:301118, 13/18)
- AMN: Imerslund-Gräsbeck syndrome (ORPHA:35858, occasional)
- ACY1: Aminoacylase 1 deficiency (ORPHA:137754, frequent); aminoacylase 1 deficiency (OMIM:609924)
- GNB2: neurodevelopmental disorder with hypotonia and dysmorphic facies (OMIM:619503, 7/13)
- H4C9: Tessadori-Van Haaften neurodevelopmental syndrome 4 (OMIM:619951, 1/3)
- NDUFV2 (NADH:ubiquinone oxidoreductase core subunit V2): Isolated complex I deficiency (ORPHA:2609, very frequent)
- CIC (capicua transcriptional repressor): intellectual developmental disorder, autosomal dominant 45 (OMIM:617600, 1/5)
- TRAPPC11 (trafficking protein particle complex subunit 11): autosomal recessive limb-girdle muscular dystrophy type R18 (OMIM:615356, 1/8); Triple A syndrome (ORPHA:869, occasional)
- WNT7B: Matthew-Wood syndrome (ORPHA:2470, occasional)
- TFE3: intellectual developmental disorder, X-linked, syndromic, with pigmentary mosaicism and coarse facies (OMIM:301066, 2/2)
- FEZF1: Kallmann syndrome (ORPHA:478, occasional)
- TGFBR2: Lynch syndrome (ORPHA:144, frequent)
- JAG1: Alagille syndrome due to a JAG1 point mutation (OMIM:118450, 1/1); Charcot-Marie-Tooth disease, axonal, Type 2HH (OMIM:619574, 1/8)
- ATXN1: spinocerebellar ataxia type 1 (OMIM:164400)
- MMP23B: 1p36 deletion syndrome (ORPHA:1606, very frequent)
- CYP24A1 (cytochrome P450 family 24 subfamily A member 1): hypercalcemia, infantile, 1 (OMIM:143880, 6/10)
- NTNG1: Atypical Rett syndrome (ORPHA:3095, frequent)
- EARS2: leukoencephalopathy-thalamus and brainstem anomalies-high lactate syndrome (OMIM:614924, 1/1)
- NIPBL (NIPBL cohesin loading factor): Cornelia de Lange syndrome 1 (OMIM:122470, 1/11); Cornelia de Lange syndrome (ORPHA:199, occasional)
- STX1B: Genetic epilepsy with febrile seizure plus (ORPHA:36387, occasional)
